Organism: Canis lupus familiaris
Source: Gene Ontology annotations
Aspect: molecular function
Evidence codes: IBA biological aspect of ancestor; IEA electronic annotation

Genes annotated directly (2):
- CLTC: enables, IEA; IBA
- CLTCL1: enables, IEA; IBA

Genes annotated directly: enables, IEA (5):
HIP1R, CALY, NSG2, HIP1, NSG1

GO term: clathrin light chain binding
Binding to a clathrin light chain.
Identifier: GO:0032051
Parent terms: is a clathrin binding
